# vanillin

Organism: Homo sapiens
Source: Harmonizome dataset CTD Gene-Chemical Interactions
Set type: chemical
Association: gene-chemical associations by manual literature curation
Measurement: association by literature curation

A member of the class of benzaldehydes carrying methoxy and hydroxy substituents at positions 3 and 4 respectively. (Chemical Entities of Biological Interest Ontology, CHEBI_18346)

Genes (8):
- UGT1A8 (UDP glucuronosyltransferase family 1 member A8)
- CA2 (carbonic anhydrase 2)
- UGT1A10 (UDP glucuronosyltransferase family 1 member A10)
- TRPV3 (transient receptor potential cation channel subfamily V member 3)
- UGT1A3 (UDP glucuronosyltransferase family 1 member A3)
- CA1 (carbonic anhydrase 1)
- UGT1A7 (UDP glucuronosyltransferase family 1 member A7)
- HPRT1 (hypoxanthine phosphoribosyltransferase 1)

Link: http://ctdbase.org/detail.go?type=chem&acc=C100058
